# response to melanocyte-stimulating hormone

Organism: Homo sapiens
Source: Gene Ontology annotations
Aspect: biological process
Evidence codes: IEA electronic annotation; ISS sequence or structural similarity

Any process that results in a change in state or activity of a cell or an organism (in terms of movement, secretion, enzyme production, gene expression, etc.) as a result of a melanocyte-stimulating hormone stimulus. The binding of any one of three melanocyte-stimulating hormones causes dispersal of melanosomes in melanophores of poikilothermic vertebrates.

Genes annotated directly (3):
- SLC24A4 (solute carrier family 24 member 4): acts upstream of, ISS (occurs in hypothalamus; occurs in neuron)
- POMC (proopiomelanocortin): involved in, ISS (occurs in hypothalamus; occurs in neuron); IEA
- MC4R (melanocortin 4 receptor): involved in, ISS (occurs in hypothalamus; occurs in neuron); IEA

Identifier: GO:1990680
Synonyms: response to MSH
Parent terms: is a response to peptide hormone
